Organism: Homo sapiens
Source: Harmonizome dataset DISEASES Text-mining Gene-Disease Association Evidence Scores
Set type: disease
Association: gene-disease associations from automated text-mining of biomedical literature
Measurement: association by text-mining

Genes (32):
- DIS3 (DIS3 exosome endoribonuclease and 3'-5' exoribonuclease)
- TBX20 (T-box transcription factor 20)
- TRAF3IP2 (TRAF3 interacting protein 2)
- BATF2 (basic leucine zipper ATF-like transcription factor 2)
- GABRA2 (gamma-aminobutyric acid type A receptor subunit alpha2)
- PER3 (period circadian regulator 3)
- TMBIM4 (transmembrane BAX inhibitor motif containing 4)
- FKBP5 (FKBP prolyl isomerase 5)
- PER2 (period circadian regulator 2)
- ASPH (aspartate beta-hydroxylase)
- DROSHA (drosha ribonuclease III)
- OR10R2 (olfactory receptor family 10 subfamily R member 2)
- SLC6A4 (solute carrier family 6 member 4)
- NR3C1 (nuclear receptor subfamily 3 group C member 1)
- NLE1 (notchless homolog 1)
- HES5 (hes family bHLH transcription factor 5)
- PER1 (period circadian regulator 1)
- WAPL (WAPL cohesin release factor)
- KEAP1 (kelch like ECH associated protein 1)
- ACKR1 (atypical chemokine receptor 1 (Duffy blood group))
- CRH (corticotropin releasing hormone)
- TGFBR1 (transforming growth factor beta receptor 1)
- SYK (spleen associated tyrosine kinase)
- PYGB (glycogen phosphorylase B)
- PYGL (glycogen phosphorylase L)
- ODC1 (ornithine decarboxylase 1)
- PYGM (glycogen phosphorylase, muscle associated)
- F8 (coagulation factor VIII)
- HSP90AA1 (heat shock protein 90 alpha family class A member 1)
- MGAM (maltase-glucoamylase)
- CXCL8 (C-X-C motif chemokine ligand 8)
- TNFRSF1B (TNF receptor superfamily member 1B)

Gene list: acute stress disorder
An anxiety disorder that has_symptom flashbacks, has_symptom bad dreams, has_symptom frightening thoughts, has_symptom avoidance or has_symptom hyperarousal of PTSD occurring within one month of a traumatic experience as Acute Stress Disorder or ASD. (Human Disease Ontology, DOID_6088)
